# Mapk14 (mitogen-activated protein kinase 14)

Organism: Mus musculus
Source: RegNetwork

Targets (9):
Tnf Il12a Nos2 Il23a Il1a Il6 Il1b Il18 Il12b
